Organism: Homo sapiens
Source: Harmonizome dataset Sanger Dependency Map Cancer Cell Line Proteomics
Set type: cell line
Association: gene-cell line associations by differential expression of genes across cell lines
Measurement: protein expression by mass spectrometry

Higher abundance (100):
- PER1 (period circadian regulator 1)
- VIS1 (viral integration site 1)
- PRIM2 (DNA primase subunit 2)
- SPG21 (SPG21 abhydrolase domain containing, maspardin)
- CRYL1 (crystallin lambda 1)
- NEK5 (NIMA related kinase 5)
- DUSP12 (dual specificity phosphatase 12)
- WDR27 (WD repeat domain 27)
- RILPL1 (Rab interacting lysosomal protein like 1)
- CSPG4 (chondroitin sulfate proteoglycan 4)
- NGFR (nerve growth factor receptor)
- MMP15 (matrix metallopeptidase 15)
- LRRC34 (leucine rich repeat containing 34)
- GEMIN6 (gem nuclear organelle associated protein 6)
- ABHD16A (abhydrolase domain containing 16A, phospholipase)
- ANXA5 (annexin A5)
- MOSPD2 (motile sperm domain containing 2)
- MRPS18A (mitochondrial ribosomal protein S18A)
- FILIP1L (filamin A interacting protein 1 like)
- RAB33B (RAB33B, member RAS oncogene family)
- RPE (ribulose-5-phosphate-3-epimerase)
- NSL1 (NSL1 component of MIS12 kinetochore complex)
- OPA3 (outer mitochondrial membrane lipid metabolism regulator OPA3)
- FRA1D (fragile site, aphidicolin type, common, fra(1)(p22))
- MON2 (MON2 regulator of endosome-to-Golgi trafficking)
- COL10A1 (collagen type X alpha 1 chain)
- KLC2 (kinesin light chain 2)
- NSMCE4A (NSE4A component of SMC5/6 complex)
- CNNM3 (cyclin and CBS domain divalent metal cation transport mediator 3)
- MRPS5 (mitochondrial ribosomal protein S5)
- AQR (aquarius intron-binding spliceosomal factor)
- NVL (nuclear VCP like)
- MYH10 (myosin heavy chain 10)
- ALDH1A3 (aldehyde dehydrogenase 1 family member A3)
- SHMT1 (serine hydroxymethyltransferase 1)
- SURF4 (surfeit 4)
- UBA5 (ubiquitin like modifier activating enzyme 5)
- TFG (trafficking from ER to golgi regulator)
- CCDC43 (coiled-coil domain containing 43)
- DBR1 (debranching RNA lariats 1)
- HAX1 (HCLS1 associated protein X-1)
- LOC105378547
- PER3 (period circadian regulator 3)
- KBTBD2 (kelch repeat and BTB domain containing 2)
- YRDC (yrdC N6-threonylcarbamoyltransferase domain containing)
- KIF23 (kinesin family member 23)
- GPNMB (glycoprotein nmb)
- ATOX1 (antioxidant 1 copper chaperone)
- RPUSD3 (RNA pseudouridine synthase D3)
- PSME4 (proteasome activator subunit 4)
- LAS1L (LAS1 like ribosome biogenesis factor)
- ZNF566 (zinc finger protein 566)
- SIRAL1 (SIR2 antiphage like 1)
- MRPL37 (mitochondrial ribosomal protein L37)
- RAB7A (RAB7A, member RAS oncogene family)
- MTPAP (mitochondrial poly(A) polymerase)
- EML3 (EMAP like 3)
- ARFIP1 (ARF interacting protein 1)
- PEA15 (proliferation and apoptosis adaptor protein 15)
- GSN (gelsolin)
- UNC119B (unc-119 lipid binding chaperone B)
- FKBP7 (FKBP prolyl isomerase 7)
- MVD (mevalonate diphosphate decarboxylase)
- WDR74 (WD repeat domain 74)
- SMPD4 (sphingomyelin phosphodiesterase 4)
- DHX29 (DExH-box helicase 29)
- PPP1R10 (protein phosphatase 1 regulatory subunit 10)
- ARPP19 (cAMP regulated phosphoprotein 19)
- LOC105373961
- HEXA (hexosaminidase subunit alpha)
- SYNM (synemin)
- SDE2 (spliceosome associated SDE2)
- SEC63 (SEC63 protein translocation regulator)
- MCAM (melanoma cell adhesion molecule)
- VAT1 (vesicle amine transport 1)
- BRINP2 (BMP/retinoic acid inducible neural specific 2)
- COG8 (component of oligomeric golgi complex 8)
- SERPINE2 (serpin family E member 2)
- TRHDE (thyrotropin releasing hormone degrading enzyme)
- DHX57 (DExH-box helicase 57)
- CENPQ (centromere protein Q)
- AKAP12 (A-kinase anchoring protein 12)
- CNP (2',3'-cyclic nucleotide 3' phosphodiesterase)
- MED21 (mediator complex subunit 21)
- NCAPH2 (non-SMC condensin II complex subunit H2)
- SLC1A4 (solute carrier family 1 member 4)
- RNF7 (ring finger protein 7)
- S100A13 (S100 calcium binding protein A13)
- CCDC175 (coiled-coil domain containing 175)
- MAGED2 (MAGE family member D2)
- PSMD6 (proteasome 26S subunit, non-ATPase 6)
- GLA (galactosidase alpha)
- TCAF1 (TRPM8 channel associated factor 1)
- BNIP1 (BCL2 interacting protein 1)
- DENND5B (DENN domain containing 5B)
- TAB1 (TGF-beta activated kinase 1 (MAP3K7) binding protein 1)
- ARMCX4 (armadillo repeat containing X-linked 4)
- NUDT16 (nudix hydrolase 16)
- PLXNA1 (plexin A1)
- ATP6V1B2 (ATPase H+ transporting V1 subunit B2)

Lower abundance (100):
- ALYREF (Aly/REF export factor)
- ARFGEF1 (ARF guanine nucleotide exchange factor 1)
- ASPA (aspartoacylase)
- B4GALT1 (beta-1,4-galactosyltransferase 1)
- BAZ1A (bromodomain adjacent to zinc finger domain 1A)
- C18orf63 (chromosome 18 open reading frame 63)
- C5orf24 (chromosome 5 open reading frame 24)
- CD320 (CD320 molecule)
- CDKN2AIP (CDKN2A interacting protein)
- CFDP1 (chromatin remodeling protein CFDP1)
- CIC (capicua transcriptional repressor)
- CIP2A (cellular inhibitor of PP2A)
- CLPP (caseinolytic mitochondrial matrix peptidase proteolytic subunit)
- CPNE2 (copine 2)
- CPSF1 (cleavage and polyadenylation specific factor 1)
- CPSF2 (cleavage and polyadenylation specific factor 2)
- CPSF7 (cleavage and polyadenylation specific factor 7)
- CRYZL1 (crystallin zeta like 1)
- CSNK2A2 (casein kinase 2 alpha 2)
- CWC27 (CWC27 spliceosome associated cyclophilin)
- DAZAP1 (DAZ associated protein 1)
- DDX41 (DEAD-box helicase 41)
- DHX38 (DEAH-box helicase 38)
- DKC1 (dyskerin pseudouridine synthase 1)
- ECI1 (enoyl-CoA delta isomerase 1)
- ERAL1 (Era like 12S mitochondrial rRNA chaperone 1)
- FOXRED1 (FAD dependent oxidoreductase domain containing 1)
- GPKOW (G-patch domain and KOW motifs)
- HNRNPA1 (heterogeneous nuclear ribonucleoprotein A1)
- HNRNPAB (heterogeneous nuclear ribonucleoprotein A/B)
- HNRNPC (heterogeneous nuclear ribonucleoprotein C)
- HNRNPL (heterogeneous nuclear ribonucleoprotein L)
- INTS7 (integrator complex subunit 7)
- ITGA11 (integrin subunit alpha 11)
- KCTD1 (potassium channel tetramerization domain containing 1)
- KCTD5 (potassium channel tetramerization domain containing 5)
- KIF20A (kinesin family member 20A)
- LARS2 (leucyl-tRNA synthetase 2, mitochondrial)
- LEMD3 (LEM domain containing 3)
- LOC105371745
- MPC2 (mitochondrial pyruvate carrier 2)
- MPI (mannose phosphate isomerase)
- MRPL1 (mitochondrial ribosomal protein L1)
- MRPL11 (mitochondrial ribosomal protein L11)
- MRPL21 (mitochondrial ribosomal protein L21)
- MRPL39 (mitochondrial ribosomal protein L39)
- MRPL45 (mitochondrial ribosomal protein L45)
- MRPL48 (mitochondrial ribosomal protein L48)
- MRPL49 (mitochondrial ribosomal protein L49)
- MRPS18B (mitochondrial ribosomal protein S18B)
- MRPS27 (mitochondrial ribosomal protein S27)
- MRPS35 (mitochondrial ribosomal protein S35)
- MRPS7 (mitochondrial ribosomal protein S7)
- MTG2 (mitochondrial ribosome associated GTPase 2)
- NDUFA6 (NADH:ubiquinone oxidoreductase subunit A6)
- NDUFAF2 (NADH:ubiquinone oxidoreductase complex assembly factor 2)
- NGDN (neuroguidin)
- NLN (neurolysin)
- NMI (N-myc and STAT interactor)
- NOP10 (NOP10 ribonucleoprotein)
- NOP14 (NOP14 nucleolar protein)
- NUP210 (nucleoporin 210)
- NUP37 (nucleoporin 37)
- PCDHB4 (protocadherin beta 4)
- POGLUT1 (protein O-glucosyltransferase 1)
- POLD3 (DNA polymerase delta 3, accessory subunit)
- PPIL1 (peptidylprolyl isomerase like 1)
- PRPF4 (pre-mRNA splicing tri-snRNP complex factor PRPF4)
- RAB6A (RAB6A, member RAS oncogene family)
- RBM25 (RNA binding motif protein 25)
- RBM27 (RNA binding motif protein 27)
- RBM39 (RNA binding motif protein 39)
- RBM4 (RNA binding motif protein 4)
- RFT1 (RFT1 glycolipid translocator homolog)
- RNPS1 (RNA binding protein with serine rich domain 1)
- RPP38 (ribonuclease P/MRP subunit p38)
- RRP12 (ribosomal RNA processing 12 homolog)
- RTN4IP1 (reticulon 4 interacting protein 1)
- RTTN (rotatin)
- SDHB (succinate dehydrogenase complex iron sulfur subunit B)
- SEH1L (SEH1 like nucleoporin)
- SF3B2 (splicing factor 3b subunit 2)
- SNRNP70 (small nuclear ribonucleoprotein U1 subunit 70)
- SNRPD2 (small nuclear ribonucleoprotein D2 polypeptide)
- SNRPD3 (small nuclear ribonucleoprotein D3 polypeptide)
- SRSF1 (serine and arginine rich splicing factor 1)
- SRSF10 (serine and arginine rich splicing factor 10)
- SRSF3 (serine and arginine rich splicing factor 3)
- SRSF7 (serine and arginine rich splicing factor 7)
- SRSF9 (serine and arginine rich splicing factor 9)
- STK11IP (serine/threonine kinase 11 interacting protein)
- SUGP2 (SURP and G-patch domain containing 2)
- SURF2 (surfeit 2)
- TAOK1 (TAO kinase 1)
- THOC1 (THO complex subunit 1)
- TRMT2B (tRNA methyltransferase 2B)
- TST (thiosulfate sulfurtransferase)
- UBR5 (ubiquitin protein ligase E3 component n-recognin 5)
- WDR43 (WD repeat domain 43)
- WDR44 (WD repeat domain 44)

Gene list: COLO-800
cell line derived from Melanoma Tumour (Cell Model Passports, SIDM00515)
Link: https://cellmodelpassports.sanger.ac.uk/passports/SIDM00515
